# GUUUGAG

Organism: Gallus gallus
Source: miEAA, miRBase Seed family mature

microRNAs (1):
- gga-miR-7440-5p
